IRX1 (iroquois homeobox 1)
Homo sapiens, ChEA3 tissue library, liver

Content: genes co-expressed with the factor in samples of this tissue

Co-expressed genes (300):
BEAN1, DSC3, SLC27A6, IRX2, OR2T10, L1TD1, KRT223P, EFS, GJA5, FGF11, SLITRK6, ANXA8, WNT5A, GABRP, NTF4, NME2P1, SLC1A6, THBS3, OR7C1, IL36RN, OVCH2, JPH2, TMTC2, RP11-438L7.3, OR2T5,
STXBP6, RPL29P19, IRX2-DT, MFAP5, KRT5, CERCAM, TENT5B, BNIPL, CPXM2, COL5A1, SSTR4, KRT17P1, RP5-944M2.4, PRR15, SCEL, KRT6A, CDON, AC087650.1, ASAP3, SMCO3, POU3F1, SEMA5A, XAGE2, CCDC80, GRHL2,
EMILIN2, SNAI2, CACNA2D3, DSG3, UBL3, A2ML1, TH, CDSN, PTGES, PLEKHG4B, ENDOU, ANXA8L1, GRAMD2B, SRGAP2, SLC2A1, ANKFN1, CLEC1A, KRT14, PKP1, PORCN, KRT6C, KCTD16, ATP10D, XG, VTCN1,
TGM4, CASQ1, TNS4, CHST2, FBN1, RP11-807H22.6, CYP26B1, NOG, LRRTM3, BOLA3P2, GPR78, TBX18, RP11-339B21.8, RP5-1155K23.4, KCTD1, COL17A1, ATG9B, RP1-131F15.2, SRGAP2C, ST6GALNAC3, TCEAL3, AC004870.5, KCNMB4, WFDC6, PAGE3,
SPINT3, GOLGA6L2, WNT2, VGLL3, NSG1, TNNT3, ADAMTS6, GRAMD2A, KRT17P2, CADPS2, ERVV-1, BMP1, RP11-552J9.1, TGM1, KCTD4, CTB-60B18.22, NYNRIN, CAPS, KANK4, KRT24, IVL, ITGB6, KCNK12, OGFRL1, CHIAP2,
TNNI3K, TCEAL4, LAMA3, OR10A3, FAM181B, RECK, APOOP4, SLC39A2, PROM2, CD248, IL38, AHNAK2, RGCC, MFAP2, ATP2B4, TIMP3, PSG5, C5orf46, GJB3, CCN1, OSR1, OR7E91P, TEAD3, CITED2, COL3A1,
C8orf58, ZBED2, LYPD3, SLC18A3, OR2T35, FUT8, P2RX2, GALNT13, RNF217, SYT16, PTK7, MARVELD1, STYK1, WWC3, GCNT1, PLEKHA2, CRISPLD2, CMKLR2, SPEG, SEMA3C, KRT16P5, TENM3, TMEM43, COL1A2, KLK3,
CDH10, PRELID2P1, EPGN, MSLNL, CGB7, OR10D1P, ANXA1, ZNF395, TNXB, GALNT7, MOXD1, VLDLR, TINCR, SLC44A3-AS1, ADGRF4, CORO6, CLEC7A, GREB1L, UCN2, DSC2, AC234582.2, NECTIN4, ZFP42, MTUS2, SAMTOR,
YAP1, NDUFB4P11, ENPP1, PHLDB2, TMEM265, MXRA5, CCDC89, TRBV6-9, MYO1H, SKOR1, DTNB, PLSCR5, AHDC1, PNMT, TES, IGFBP3, METTL21C, GASK1B, ADAMTS7P3, PXN, CERS6, KCNIP3, CFAP300, RAB40A, PTPN21,
NOD2, COL7A1, ZNF300P1, DSC1, WFDC2, NEU2, ANTXRL, THBD, DUXAP2, KRTAP2-3, TRIM63, PCED1CP, CHSY3, RP11-642E20.3, SLIT2, NRCAM, MARCHF10, MGAM, FAM25G, HNRNPA1P33, XPC, TCTN2, LPL, CRISPLD1, OR7E155P,
HCFC1R1, TMEM132B, HAND1, ASAP2, CTD-2583A14.9, NREP, AC005034.2, CCNG2, KDM4A, ADPRH, DEFB4B, CHIA, CTD-2545G14.7, SH3GLB2, KCTD11, DNM1P28, ZFP90, CAPG, UPK3BL1, TMOD3, AKNAD1, ERCC6, MNMIP1, OR14I1, TMPRSS11B,
MXRA8, KIAA1614, KCNJ15, PLA2G4A, ZNF436, B3GNT9, GPX7, ARHGEF25, NEDD9, PKP3, PDE10A, DEFB4A, ZNF883, GREP1, SGSM2, CABCOCO1, FBXW10B, SACK1B, GALNT6, ALCAM, LHFPL6, TEX13A, TCAF2P1, AGAP14P, SERTAD4
